Cell type: Stem cell, Prostate, Prostate Cancer
Species: Homo sapiens
Database: CellMarker 2.0
Cell Ontology: CL:0000034
Papers: Peptide-Targeted Polyplexes for Aerosol-Mediated Gene Delivery to CD49f-Overexpressing Tumor Lesions in Lung. Molecular therapy. Nucleic acids 2019 (PMID 31734558) | Targeting the glucocorticoid receptor signature gene Mono Amine Oxidase-A enhances the efficacy of chemo- and anti-androgen therapy in advanced prostate cancer. Oncogene 2021 (PMID 33795839)
Tissue: Prostate
Condition: Prostate Cancer

Marker genes (6):
- CD44 (CD44 molecule (IN blood group)): experiment (PMID 33795839)
- CXCR4 (C-X-C motif chemokine receptor 4): experiment (PMID 33795839)
- ITGA2 (integrin subunit alpha 2): experiment (PMID 33795839)
- ITGA6 (integrin subunit alpha 6): reported as CD49f; experiment (PMID 31734558)
- NANOG (Nanog homeobox): experiment (PMID 33795839)
- PROM1 (prominin 1): reported as CD133; experiment (PMID 31734558)
